Organism: Homo sapiens
Source: Human Protein Atlas (part 3 of 3)

Genes, continued:
- PLEKHG3: (group enriched, 23.5 nTPM)
- PLEKHM1: (lineage enriched, 10.0 nTPM)
- PLEKHO2: (group enriched, 77.5 nTPM)
- PLIN2: (lineage enriched, 777.5 nTPM)
- PLIN5: (lineage enriched, 13.8 nTPM)
- PLPP5: (group enriched, 80.7 nTPM)
- PLPPR2 (phospholipid phosphatase related 2): (lineage enriched, 71.5 nTPM)
- PLS1: (group enriched, 2.6 nTPM)
- PLXDC2: (group enriched, 81.8 nTPM)
- PLXNC1: (group enriched, 16.5 nTPM)
- PMAIP1: (lineage enriched, 170.1 nTPM)
- PMM2: (lineage enriched, 207.1 nTPM)
- PMP22: (group enriched, 43.1 nTPM)
- PNMA6A: (lineage enriched, 2.0 nTPM)
- PNPLA1: (lineage enriched, 69.9 nTPM)
- POLGARF: (lineage enriched, 3.1 nTPM)
- POLM: (lineage enriched, 63.8 nTPM)
- POU5F1B: (lineage enhanced, 1.3 nTPM)
- PPARA: (group enriched, 9.8 nTPM)
- PPBP: (lineage enriched, 287.2 nTPM)
- PPCDC: (group enriched, 153.9 nTPM)
- PPDPF: (lineage enriched, 26.0 nTPM)
- PPM1F: (group enriched, 28.7 nTPM)
- PPP1R12B: (lineage enriched, 16.0 nTPM)
- PPP1R15A: (group enriched, 335.1 nTPM)
- PPP1R18: (lineage enriched, 216.0 nTPM)
- PPP1R1B: (lineage enriched, 1.0 nTPM)
- PPP1R3B: (lineage enriched, 53.3 nTPM)
- PPP1R3D: (group enriched, 3.0 nTPM)
- PPP1R9A: (group enriched, 6.9 nTPM)
- PPP2R5B: (lineage enriched, 8.9 nTPM)
- PPP4R1: (lineage enriched, 36.2 nTPM)
- PPT1: (group enriched, 685.3 nTPM)
- PRAM1: (group enriched, 54.2 nTPM)
- PRC1: (lineage enriched, 34.4 nTPM)
- PRDM1: (group enriched, 12.5 nTPM)
- PRDM5: (lineage enriched, 7.5 nTPM)
- PRELID2: (lineage enriched, 24.4 nTPM)
- PRELID3A: (lineage enriched, 3.0 nTPM)
- PRELP: (lineage enriched, 1.1 nTPM)
- PRG2: (lineage enriched, 7.3 nTPM)
- PRICKLE1: (group enriched, 4.0 nTPM)
- PRIMPOL: (lineage enriched, 24.1 nTPM)
- PRKCD: (group enriched, 49.5 nTPM)
- PRKCZ: (lineage enriched, 16.3 nTPM)
- PRKG1: (lineage enriched, 7.3 nTPM)
- PRMT2IP: (group enriched, 23.6 nTPM)
- PRNP: (lineage enriched, 879.6 nTPM)
- PROK2 (prokineticin 2): (lineage enriched, 416.1 nTPM)
- PROX2 (prospero homeobox 2): (lineage enriched, 10.7 nTPM)
- PRR23C: (lineage enriched, 1.0 nTPM)
- PRR33: (lineage enriched, 1.4 nTPM)
- PRRG4: (lineage enriched, 11.9 nTPM)
- PRSS2: (group enriched, 4.1 nTPM)
- PRSS21: (lineage enriched, 33.0 nTPM)
- PRSS3: (lineage enriched, 159.5 nTPM)
- PRSS33: (lineage enriched, 1353.2 nTPM)
- PRSS41: (lineage enriched, 10.5 nTPM)
- PRTN3: (lineage enriched, 2.0 nTPM)
- PRXL2C: (lineage enriched, 46.1 nTPM)
- PSRC1: (group enriched, 7.2 nTPM)
- PTAFR: (group enriched, 908.6 nTPM)
- PTGDR2: (lineage enriched, 234.5 nTPM)
- PTGER3: (lineage enriched, 40.2 nTPM)
- PTGES: (lineage enriched, 29.0 nTPM)
- PTGS1: (group enriched, 28.8 nTPM)
- PTGS2 (prostaglandin-endoperoxide synthase 2): (lineage enriched, 11.8 nTPM)
- PTMS: (lineage enriched, 25.8 nTPM)
- PTP4A3: (group enriched, 55.4 nTPM)
- PTPN7: (group enriched, 35.6 nTPM)
- PTPRE: (group enriched, 643.1 nTPM)
- PTPRJ: (group enriched, 9.5 nTPM)
- PTPRN2: (lineage enriched, 23.7 nTPM)
- PVALB: (lineage enriched, 4.6 nTPM)
- PVR: (group enriched, 1.4 nTPM)
- PYCARD: (group enriched, 1647.4 nTPM)
- PYGM: (lineage enriched, 8.3 nTPM)
- PYROXD2: (lineage enriched, 190.9 nTPM)
- QPCT: (lineage enriched, 1536.9 nTPM)
- QTGAL: (lineage enriched, 6.2 nTPM)
- R3HDM4 (R3H domain containing 4): (lineage enriched, 589.0 nTPM)
- RAB11FIP1: (lineage enriched, 102.1 nTPM)
- RAB11FIP4: (lineage enriched, 78.8 nTPM)
- RAB31: (group enriched, 138.4 nTPM)
- RAB32: (group enriched, 86.6 nTPM)
- RAB36: (lineage enriched, 11.3 nTPM)
- RAB37: (lineage enriched, 269.5 nTPM)
- RAB40C: (lineage enriched, 14.0 nTPM)
- RAB43 (RAB43, member RAS oncogene family): (group enriched, 11.2 nTPM)
- RAB44: (lineage enriched, 10.6 nTPM)
- RAB4A: (lineage enriched, 32.8 nTPM)
- RAD9B: (lineage enriched, 4.7 nTPM)
- RAF1: (lineage enriched, 150.3 nTPM)
- RALB (RAS like proto-oncogene B): (group enriched, 380.1 nTPM)
- RALBP1: (lineage enriched, 196.5 nTPM)
- RASGRP3 (RAS guanyl releasing protein 3): (group enriched, 13.4 nTPM)
- RASSF3: (lineage enriched, 124.5 nTPM)
- RAVER2: (lineage enriched, 6.2 nTPM)
- RBM44: (lineage enriched, 1.3 nTPM)
- RBM47 (RNA binding motif protein 47): (group enriched, 136.7 nTPM)
- RBP7: (group enriched, 347.3 nTPM)
- RCN3: (group enriched, 2.6 nTPM)
- RENBP: (group enriched, 2.7 nTPM)
- REPS2 (RALBP1 associated Eps domain containing 2): (lineage enriched, 14.3 nTPM)
- RESF1: (lineage enriched, 214.7 nTPM)
- RETREG1: (group enriched, 9.4 nTPM)
- REXO5: (lineage enriched, 87.2 nTPM)
- RFLNB: (lineage enriched, 202.1 nTPM)
- RFX2: (lineage enriched, 23.7 nTPM)
- RGL4: (lineage enriched, 519.0 nTPM)
- RGS1 (regulator of G protein signaling 1): (group enriched, 25.8 nTPM)
- RGS13: (lineage enriched, 6.9 nTPM)
- RGS18 (regulator of G protein signaling 18): (lineage enriched, 353.9 nTPM)
- RGS2: (lineage enriched, 4390.8 nTPM)
- RGS3: (group enriched, 19.0 nTPM)
- RHD: (lineage enriched, 6.0 nTPM)
- RHEBL1: (group enriched, 16.1 nTPM)
- RHEX (regulator of hemoglobinization and erythroid cell expansion): (lineage enriched, 1318.2 nTPM)
- RHOB: (group enriched, 21.6 nTPM)
- RHOBTB3: (group enriched, 7.4 nTPM)
- RHOXF1P3: (lineage enriched, 49.6 nTPM)
- RIC3: (group enriched, 3.7 nTPM)
- RICTOR: (lineage enriched, 30.8 nTPM)
- RILP: (group enriched, 3.4 nTPM)
- RIPOR2: (lineage enriched, 955.9 nTPM)
- RNASE2: (lineage enriched, 1355.1 nTPM)
- RNASE3 (ribonuclease A family member 3): (lineage enriched, 307.0 nTPM)
- RNF130 (ring finger protein 130): (group enriched, 893.5 nTPM)
- RNF144A: (group enriched, 6.1 nTPM)
- RNF144B: (group enriched, 36.8 nTPM)
- RNF145: (group enriched, 16.0 nTPM)
- RNF149: (lineage enriched, 621.0 nTPM)
- RNF157 (ring finger protein 157): (group enriched, 2.1 nTPM)
- RNF19B: (lineage enriched, 16.9 nTPM)
- RNF214: (group enriched, 6.4 nTPM)
- RNF227: (lineage enriched, 17.6 nTPM)
- RNF24: (lineage enriched, 239.1 nTPM)
- RNF32: (lineage enriched, 12.5 nTPM)
- RNPEP: (group enriched, 23.2 nTPM)
- ROPN1L: (lineage enriched, 105.7 nTPM)
- RPGR (retinitis pigmentosa GTPase regulator): (lineage enriched, 14.8 nTPM)
- RPGRIP1 (RPGR interacting protein 1): (group enriched, 8.8 nTPM)
- RPH3A: (group enriched, 2.2 nTPM)
- RPS10-NUDT3: (lineage enriched, 27.3 nTPM)
- RPS4Y2 (ribosomal protein S4 Y-linked 2): (lineage enriched, 7.4 nTPM)
- RPS6KA2: (lineage enriched, 22.4 nTPM)
- RRAGD: (group enriched, 3.3 nTPM)
- RSAD2: (lineage enriched, 43.3 nTPM)
- RSBN1L: (lineage enriched, 54.6 nTPM)
- RSPH14: (lineage enriched, 7.8 nTPM)
- RTN2: (group enriched, 6.2 nTPM)
- RTN3: (group enriched, 1079.4 nTPM)
- RUBCNL: (group enriched, 124.6 nTPM)
- RUNX1: (lineage enriched, 24.0 nTPM)
- RUSC2: (lineage enriched, 3.1 nTPM)
- RXRA: (group enriched, 19.6 nTPM)
- RYR1: (group enriched, 3.3 nTPM)
- RYR3: (lineage enriched, 1.9 nTPM)
- S100A12: (group enriched, 1795.5 nTPM)
- S100A2: (lineage enriched, 10.2 nTPM)
- S100A5: (group enriched, 1.3 nTPM)
- S100A8: (group enriched, 53446.0 nTPM)
- S100A9: (group enriched, 33874.3 nTPM)
- S100P: (lineage enriched, 2984.9 nTPM)
- S100Z: (group enriched, 31.9 nTPM)
- S1PR2: (group enriched, 44.9 nTPM)
- SAMD13 (sterile alpha motif domain containing 13): (lineage enriched, 12.5 nTPM)
- SAT1: (group enriched, 1585.1 nTPM)
- SBNO2: (lineage enriched, 2.5 nTPM)
- SCARB2: (group enriched, 11.7 nTPM)
- SCCPDH: (lineage enriched, 875.3 nTPM)
- SCGB1C1: (lineage enriched, 4.9 nTPM)
- SCGB3A2: (lineage enriched, 72.2 nTPM)
- SCHIP1: (group enriched, 2.1 nTPM)
- SCLT1: (group enriched, 66.3 nTPM)
- SDC2: (lineage enriched, 13.7 nTPM)
- SDCBP: (group enriched, 1915.9 nTPM)
- SDR42E2: (lineage enriched, 5.3 nTPM)
- SEC14L1: (lineage enriched, 356.6 nTPM)
- SECTM1: (group enriched, 155.2 nTPM)
- SELENOK: (lineage enriched, 326.8 nTPM)
- SELP: (group enriched, 8.2 nTPM)
- SEMA3C: (lineage enriched, 49.7 nTPM)
- SEMA4A: (group enriched, 211.4 nTPM)
- SEMA7A: (lineage enriched, 3.1 nTPM)
- SEMG1: (lineage enriched, 26.9 nTPM)
- SENP7: (lineage enriched, 42.0 nTPM)
- SEPTIN5: (lineage enriched, 15.5 nTPM)
- SERP2: (lineage enhanced, 2.6 nTPM)
- SERPINA1 (serpin family A member 1): (group enriched, 2835.2 nTPM)
- SERPINA2: (group enriched, 1.0 nTPM)
- SERPINB2: (lineage enriched, 22.1 nTPM)
- SERPING1: (group enriched, 65.5 nTPM)
- SETD9: (group enriched, 5.2 nTPM)
- SEZ6 (seizure related 6 homolog): (lineage enriched, 2.0 nTPM)
- SFN: (lineage enriched, 5.9 nTPM)
- SFXN1: (group enriched, 99.5 nTPM)
- SGK1: (group enriched, 170.2 nTPM)
- SGMS2: (group enriched, 2.4 nTPM)
- SGO2: (lineage enriched, 16.8 nTPM)
- SGSM2: (lineage enriched, 7.1 nTPM)
- SGTB (small glutamine rich tetratricopeptide repeat co-chaperone beta): (group enriched, 10.1 nTPM)
- SH2B2: (group enriched, 1.6 nTPM)
- SH3BGRL2: (lineage enriched, 11.0 nTPM)
- SH3BP4: (group enriched, 1.0 nTPM)
- SH3BP5L: (lineage enriched, 7.7 nTPM)
- SHB: (lineage enriched, 2.2 nTPM)
- SHISA4 (shisa family member 4): (group enriched, 24.6 nTPM)
- SHOC1: (lineage enriched, 1.3 nTPM)
- SHOX: (lineage enriched, 5.1 nTPM)
- SIGLEC10: (group enriched, 767.4 nTPM)
- SIGLEC11: (group enriched, 1.4 nTPM)
- SIGLEC14: (group enriched, 80.0 nTPM)
- SIGLEC16: (group enriched, 1.3 nTPM)
- SIGLEC5: (group enriched, 284.6 nTPM)
- SIGLEC6: (group enriched, 4.9 nTPM)
- SIGLEC8 (sialic acid binding Ig like lectin 8): (lineage enriched, 290.9 nTPM)
- SIGLEC9: (group enriched, 212.9 nTPM)
- SIRPA: (group enriched, 50.9 nTPM)
- SIRPB1: (group enriched, 1606.1 nTPM)
- SIRPB2: (group enriched, 69.6 nTPM)
- SIRPD: (group enriched, 37.4 nTPM)
- SLC10A3: (lineage enriched, 218.9 nTPM)
- SLC11A1 (solute carrier family 11 member 1): (group enriched, 4.4 nTPM)
- SLC12A6: (lineage enriched, 23.5 nTPM)
- SLC14A2: (lineage enriched, 1.5 nTPM)
- SLC16A14: (lineage enriched, 11.3 nTPM)
- SLC16A5: (group enriched, 35.1 nTPM)
- SLC18A2: (lineage enriched, 59.5 nTPM)
- SLC19A1: (lineage enriched, 103.3 nTPM)
- SLC1A2: (lineage enriched, 1.3 nTPM)
- SLC22A1: (lineage enriched, 3.5 nTPM)
- SLC22A15: (group enriched, 1.3 nTPM)
- SLC22A16: (group enriched, 5.8 nTPM)
- SLC22A4: (lineage enriched, 36.3 nTPM)
- SLC24A3: (lineage enriched, 5.7 nTPM)
- SLC25A37: (lineage enriched, 58.3 nTPM)
- SLC25A51: (lineage enriched, 16.7 nTPM)
- SLC26A1: (lineage enriched, 5.4 nTPM)
- SLC26A8: (lineage enriched, 2.5 nTPM)
- SLC27A2: (lineage enriched, 63.7 nTPM)
- SLC27A3 (solute carrier family 27 member 3): (group enriched, 12.6 nTPM)
- SLC29A1: (lineage enriched, 1049.2 nTPM)
- SLC2A10: (lineage enriched, 20.8 nTPM)
- SLC2A3: (lineage enriched, 225.3 nTPM)
- SLC31A1 (solute carrier family 31 member 1): (group enriched, 8.2 nTPM)
- SLC31A2 (solute carrier family 31 member 2): (group enriched, 357.2 nTPM)
- SLC36A1: (group enriched, 21.8 nTPM)
- SLC38A3 (solute carrier family 38 member 3): (lineage enriched, 2.8 nTPM)
- SLC45A3: (lineage enriched, 40.6 nTPM)
- SLC45A4: (lineage enriched, 8.3 nTPM)
- SLC47A1: (group enriched, 12.2 nTPM)
- SLC6A12: (group enriched, 2.6 nTPM)
- SLC6A6: (lineage enriched, 56.9 nTPM)
- SLC7A8: (lineage enriched, 11.8 nTPM)
- SLC8A1: (group enriched, 39.9 nTPM)
- SLCO4C1: (group enriched, 9.8 nTPM)
- SLFN13: (group enriched, 4.5 nTPM)
- SLITRK4: (group enriched, 11.7 nTPM)
- SLPI: (lineage enriched, 323.6 nTPM)
- SMAD1: (group enriched, 46.5 nTPM)
- SMAD5: (lineage enriched, 92.2 nTPM)
- SMARCD3: (group enriched, 1.9 nTPM)
- SMCHD1: (lineage enriched, 44.2 nTPM)
- SMIM1: (lineage enriched, 48.7 nTPM)
- SMIM31: (lineage enriched, 1.0 nTPM)
- SMIM48: (lineage enriched, 3.3 nTPM)
- SMOX: (group enriched, 3.6 nTPM)
- SMPDL3A: (lineage enriched, 81.1 nTPM)
- SMPDL3B: (group enriched, 3.3 nTPM)
- SNCA: (group enriched, 51.5 nTPM)
- SNCAIP: (lineage enriched, 7.6 nTPM)
- SNORC: (lineage enriched, 2.5 nTPM)
- SNTN: (lineage enriched, 1.0 nTPM)
- SNX14: (group enriched, 19.2 nTPM)
- SNX21: (group enriched, 4.9 nTPM)
- SNX27 (sorting nexin 27): (group enriched, 40.5 nTPM)
- SOCS2 (suppressor of cytokine signaling 2): (lineage enriched, 178.7 nTPM)
- SOCS3: (group enriched, 9.6 nTPM)
- SOD2: (lineage enriched, 4504.9 nTPM)
- SORBS1: (lineage enriched, 6.1 nTPM)
- SORD (sorbitol dehydrogenase): (lineage enriched, 87.7 nTPM)
- SORL1: (lineage enriched, 126.1 nTPM)
- SOX4 (SRY-box transcription factor 4): (group enriched, 33.4 nTPM)
- SOX6: (lineage enriched, 2.0 nTPM)
- SPACA7: (lineage enriched, 1.0 nTPM)
- SPAG5 (sperm associated antigen 5): (group enriched, 11.7 nTPM)
- SPAG9: (lineage enriched, 12.3 nTPM)
- SPARC: (group enriched, 24.5 nTPM)
- SPART: (lineage enriched, 173.2 nTPM)
- SPATA21: (lineage enriched, 1.7 nTPM)
- SPATA4: (lineage enriched, 1.2 nTPM)
- SPATA6 (spermatogenesis associated 6): (group enriched, 3.6 nTPM)
- SPATS2L: (group enriched, 47.7 nTPM)
- SPI1: (lineage enriched, 180.0 nTPM)
- SPINK4: (lineage enriched, 1.8 nTPM)
- SPINK8: (lineage enriched, 1.8 nTPM)
- SPINK9: (lineage enriched, 6.4 nTPM)
- SPMIP5: (lineage enriched, 10.2 nTPM)
- SPNS3: (group enriched, 355.4 nTPM)
- SPP1: (lineage enriched, 26.6 nTPM)
- SRARP: (lineage enriched, 1.6 nTPM)
- SRGN: (lineage enriched, 5737.5 nTPM)
- SRPK1: (lineage enriched, 61.1 nTPM)
- SRXN1 (sulfiredoxin 1): (lineage enriched, 12.3 nTPM)
- SSH3: (lineage enriched, 11.6 nTPM)
- SSTR2: (lineage enriched, 1.2 nTPM)
- ST20-MTHFS: (lineage enriched, 562.2 nTPM)
- ST3GAL4: (group enriched, 112.4 nTPM)
- ST3GAL6: (group enriched, 50.9 nTPM)
- ST6GALNAC2: (lineage enriched, 47.2 nTPM)
- STAC: (group enriched, 1.5 nTPM)
- STAR: (lineage enriched, 2.4 nTPM)
- STEAP4: (lineage enriched, 161.9 nTPM)
- STK3: (group enriched, 8.8 nTPM)
- STK38L: (group enriched, 81.2 nTPM)
- STK40: (group enriched, 25.3 nTPM)
- STMP1: (lineage enriched, 433.1 nTPM)
- STON1: (lineage enriched, 1.9 nTPM)
- STX11: (group enriched, 205.0 nTPM)
- STX3: (lineage enriched, 74.2 nTPM)
- SULF2: (group enriched, 26.4 nTPM)
- SULT1A1: (group enriched, 227.1 nTPM)
- SULT1A2: (group enriched, 15.4 nTPM)
- SULT1B1: (lineage enriched, 32.2 nTPM)
- SULT2A1: (lineage enriched, 2.4 nTPM)
- SULT6B1: (lineage enriched, 1.6 nTPM)
- SUSD1: (group enriched, 11.1 nTPM)
- SV2C: (lineage enriched, 1.5 nTPM)
- SVIL: (lineage enriched, 260.9 nTPM)
- SVOPL: (lineage enriched, 2.1 nTPM)
- SWAP70 (switching B cell complex subunit SWAP70): (group enriched, 48.5 nTPM)
- SYCP2L: (group enriched, 3.4 nTPM)
- SYN3 (synapsin III): (group enriched, 1.6 nTPM)
- SYNE2: (group enriched, 73.9 nTPM)
- SYTL3: (lineage enriched, 232.8 nTPM)
- SYTL4: (lineage enriched, 1.6 nTPM)
- TACC1: (group enriched, 31.1 nTPM)
- TACR1: (lineage enriched, 2.2 nTPM)
- TACSTD2: (group enriched, 15.1 nTPM)
- TAFA2 (TAFA chemokine like family member 2): (lineage enriched, 31.7 nTPM)
- TAS2R40: (lineage enriched, 2.8 nTPM)
- TAX1BP3: (group enriched, 218.6 nTPM)
- TBKBP1: (group enriched, 2.4 nTPM)
- TBXAS1: (group enriched, 315.0 nTPM)
- TCF23: (lineage enriched, 1.5 nTPM)
- TCN1: (lineage enriched, 2379.0 nTPM)
- TCP11L2: (lineage enriched, 67.3 nTPM)
- TDP2: (lineage enriched, 229.6 nTPM)
- TEC: (lineage enriched, 20.8 nTPM)
- TECPR2: (lineage enriched, 7.3 nTPM)
- TEKT2: (lineage enriched, 1.2 nTPM)
- TEKT3: (lineage enriched, 1.7 nTPM)
- TENT5C: (group enriched, 29.5 nTPM)
- TERB1 (telomere repeat binding bouquet formation protein 1): (lineage enriched, 1.8 nTPM)
- TET2: (lineage enriched, 55.7 nTPM)
- TEX101: (lineage enriched, 55.7 nTPM)
- TEX30: (lineage enriched, 365.7 nTPM)
- TEX54: (lineage enriched, 139.5 nTPM)
- TFDP1: (lineage enriched, 32.0 nTPM)
- TFE3: (group enriched, 12.6 nTPM)
- TFF3: (lineage enriched, 1.6 nTPM)
- TFR2: (lineage enriched, 2.5 nTPM)
- TGFA: (lineage enriched, 24.0 nTPM)
- TGFB1I1: (lineage enriched, 9.5 nTPM)
- TGM3: (lineage enriched, 30.4 nTPM)
- THBD: (group enriched, 24.6 nTPM)
- THBS4: (lineage enriched, 4.6 nTPM)
- THEMIS2 (thymocyte selection associated family member 2): (group enriched, 500.4 nTPM)
- THRB: (group enriched, 7.2 nTPM)
- THSD7A: (lineage enriched, 5.3 nTPM)
- TIE1: (group enriched, 2.2 nTPM)
- TIGD2: (lineage enriched, 11.7 nTPM)
- TIGD3: (lineage enriched, 17.5 nTPM)
- TIMM22: (lineage enriched, 4.0 nTPM)
- TIMP2: (group enriched, 13.9 nTPM)
- TINAGL1: (lineage enriched, 2.0 nTPM)
- TIPARP: (lineage enriched, 53.6 nTPM)
- TKT: (group enriched, 376.1 nTPM)
- TKTL1: (group enriched, 61.0 nTPM)
- TLCD2: (lineage enriched, 3.3 nTPM)
- TLDC2: (lineage enriched, 4.7 nTPM)
- TLE3 (TLE family member 3, transcriptional corepressor): (lineage enriched, 49.3 nTPM)
- TLR1 (toll like receptor 1): (group enriched, 128.9 nTPM)
- TLR2: (group enriched, 460.9 nTPM)
- TLR4 (toll like receptor 4): (group enriched, 86.8 nTPM)
- TLR5: (group enriched, 25.4 nTPM)
- TLR6: (lineage enriched, 11.4 nTPM)
- TLR8: (group enriched, 27.6 nTPM)
- TM6SF1: (lineage enriched, 196.3 nTPM)
- TMCC1: (lineage enriched, 11.2 nTPM)
- TMCC3 (transmembrane and coiled-coil domain family 3): (lineage enriched, 70.1 nTPM)
- TMEM106A: (lineage enriched, 26.7 nTPM)
- TMEM121B: (group enriched, 1.7 nTPM)
- TMEM130: (lineage enriched, 1.3 nTPM)
- TMEM140: (lineage enriched, 430.5 nTPM)
- TMEM145: (lineage enriched, 13.6 nTPM)
- TMEM150B: (group enriched, 1.9 nTPM)
- TMEM154: (lineage enriched, 36.8 nTPM)
- TMEM164 (transmembrane protein 164): (lineage enriched, 59.8 nTPM)
- TMEM213: (group enriched, 2.1 nTPM)
- TMEM252: (lineage enriched, 4.1 nTPM)
- TMEM255B: (lineage enriched, 31.2 nTPM)
- TMEM272 (transmembrane protein 272): (lineage enriched, 40.4 nTPM)
- TMEM273: (lineage enriched, 269.8 nTPM)
- TMEM38A: (lineage enriched, 36.7 nTPM)
- TMEM40: (lineage enriched, 6.0 nTPM)
- TMEM44: (group enriched, 3.6 nTPM)
- TMEM45B: (group enriched, 11.8 nTPM)
- TMEM71 (transmembrane protein 71): (lineage enriched, 270.6 nTPM)
- TMEM88: (lineage enriched, 1.3 nTPM)
- TMEM91: (group enriched, 194.5 nTPM)
- TMIGD3: (lineage enriched, 63.0 nTPM)
- TMOD2: (group enriched, 13.1 nTPM)
- TMPRSS4: (lineage enriched, 2.0 nTPM)
- TNF (tumor necrosis factor): (group enriched, 22.7 nTPM)
- TNFAIP6: (lineage enriched, 183.6 nTPM)
- TNFRSF10C: (lineage enriched, 3204.8 nTPM)
- TNFRSF12A: (lineage enriched, 140.0 nTPM)
- TNFRSF1A: (group enriched, 454.7 nTPM)
- TNFRSF9: (group enriched, 8.6 nTPM)
- TNFSF10: (group enriched, 266.3 nTPM)
- TNFSF13: (group enriched, 139.3 nTPM)
- TNFSF13B: (group enriched, 509.3 nTPM)
- TNFSF14: (group enriched, 199.9 nTPM)
- TNNT1: (lineage enriched, 212.2 nTPM)
- TNNT3: (lineage enriched, 5.3 nTPM)
- TNRC6C: (lineage enriched, 13.1 nTPM)
- TOGARAM1: (lineage enriched, 4.8 nTPM)
- TOPORS: (lineage enriched, 67.8 nTPM)
- TOX: (group enriched, 21.6 nTPM)
- TP53INP1: (lineage enriched, 54.8 nTPM)
- TP53INP2: (lineage enriched, 2.7 nTPM)
- TPGS1: (group enriched, 3.9 nTPM)
- TPM1: (group enriched, 48.9 nTPM)
- TPSAB1: (lineage enriched, 90.0 nTPM)
- TPSB2: (lineage enriched, 5.0 nTPM)
- TPSD1: (lineage enriched, 2.9 nTPM)
- TPX2: (group enriched, 5.0 nTPM)
- TRANK1: (lineage enriched, 116.0 nTPM)
- TRAT1: (group enriched, 396.7 nTPM)
- TREM1: (lineage enriched, 616.7 nTPM)
- TREML1: (lineage enriched, 91.2 nTPM)
- TREML2: (group enriched, 33.4 nTPM)
- TREML4: (lineage enriched, 8.3 nTPM)
- TREX2 (three prime repair exonuclease 2): (lineage enriched, 2.6 nTPM)
- TRIB1: (group enriched, 9.9 nTPM)
- TRIM36: (group enriched, 3.2 nTPM)
- TRIM37: (group enriched, 30.5 nTPM)
- TRIM49D1: (lineage enriched, 15.1 nTPM)
- TRIM49D2: (lineage enriched, 32.0 nTPM)
- TRIM51: (lineage enriched, 11.2 nTPM)
- TRIM64B: (lineage enriched, 83.9 nTPM)
- TRPC6: (lineage enriched, 2.3 nTPM)
- TRPM4: (group enriched, 2.8 nTPM)
- TRPM6: (lineage enriched, 23.2 nTPM)
- TSACC: (lineage enriched, 15.2 nTPM)
- TSC22D1: (group enriched, 44.9 nTPM)
- TSEN34: (lineage enriched, 5.0 nTPM)
- TSPAN16: (lineage enriched, 37.6 nTPM)
- TSPAN2: (group enriched, 110.4 nTPM)
- TST: (group enriched, 21.9 nTPM)
- TTC38: (group enriched, 30.0 nTPM)
- TTC7B (tetratricopeptide repeat domain 7B): (lineage enriched, 8.1 nTPM)
- TTC8: (lineage enriched, 13.7 nTPM)
- TUBA8: (group enriched, 5.0 nTPM)
- TUBB1: (lineage enriched, 63.2 nTPM)
- TUFT1: (group enriched, 5.2 nTPM)
- TUT7: (group enriched, 115.2 nTPM)
- TWIST2: (lineage enriched, 4.7 nTPM)
- TXN (thioredoxin): (group enriched, 1359.5 nTPM)
- TYMP: (group enriched, 115.9 nTPM)
- TZMP1: (lineage enriched, 758.0 nTPM)
- UBALD2: (lineage enriched, 29.3 nTPM)
- UBE2B: (lineage enriched, 312.6 nTPM)
- UBE2C: (group enriched, 2.1 nTPM)
- UBN1 (ubinuclein 1): (lineage enriched, 14.2 nTPM)
- UBN2: (lineage enriched, 8.4 nTPM)
- UBQLN4: (lineage enriched, 9.6 nTPM)
- UBXN2B: (group enriched, 42.9 nTPM)
- UGT1A1: (lineage enriched, 1.4 nTPM)
- UGT2B11: (lineage enriched, 4.7 nTPM)
- UGT2B28: (lineage enriched, 1.3 nTPM)
- UIMC1 (ubiquitin interaction motif containing 1): (lineage enriched, 65.0 nTPM)
- ULK1: (group enriched, 4.0 nTPM)
- UPB1: (lineage enriched, 2.1 nTPM)
- USP10 (ubiquitin specific peptidase 10): (lineage enriched, 747.5 nTPM)
- USP15: (lineage enriched, 300.7 nTPM)
- USP32: (group enriched, 29.5 nTPM)
- USP49: (lineage enriched, 3.6 nTPM)
- UTS2R: (lineage enriched, 2.0 nTPM)
- VASP: (group enriched, 88.1 nTPM)
- VAT1: (lineage enriched, 104.5 nTPM)
- VDR: (group enriched, 6.6 nTPM)
- VENTX: (group enriched, 1.7 nTPM)
- VIL1: (lineage enriched, 1.3 nTPM)
- VLDLR: (lineage enriched, 6.3 nTPM)
- VMP1: (lineage enriched, 3016.5 nTPM)
- VNN1: (group enriched, 8.5 nTPM)
- VNN2: (lineage enriched, 479.1 nTPM)
- VPS37C: (group enriched, 3.8 nTPM)
- VPS9D1: (lineage enriched, 18.1 nTPM)
- VSTM1: (lineage enriched, 129.6 nTPM)
- VWA5A (von Willebrand factor A domain containing 5A): (lineage enriched, 58.2 nTPM)
- WAS: (lineage enriched, 45.5 nTPM)
- WDFY3 (WD repeat and FYVE domain containing 3): (lineage enriched, 1.4 nTPM)
- WDFY4: (group enriched, 9.8 nTPM)
- WDR35: (lineage enriched, 2.9 nTPM)
- WFDC11: (lineage enriched, 2.3 nTPM)
- WIPI1: (lineage enriched, 224.2 nTPM)
- WLS: (group enriched, 62.1 nTPM)
- XK: (lineage enriched, 10.2 nTPM)
- XKR3: (lineage enriched, 1.9 nTPM)
- XKR8: (lineage enriched, 203.2 nTPM)
- XPO6: (lineage enriched, 203.4 nTPM)
- YES1: (lineage enriched, 20.1 nTPM)
- YPEL3: (lineage enriched, 47.6 nTPM)
- YRDC: (lineage enriched, 8.8 nTPM)
- ZBTB42: (lineage enriched, 5.4 nTPM)
- ZC3H12C: (lineage enriched, 5.9 nTPM)
- ZC3HAV1L: (lineage enriched, 10.2 nTPM)
- ZDHHC18: (lineage enriched, 49.1 nTPM)
- ZDHHC19: (group enriched, 1.5 nTPM)
- ZFP36L1: (lineage enriched, 2922.0 nTPM)
- ZFP57: (lineage enriched, 11.3 nTPM)
- ZNF12: (lineage enriched, 8.7 nTPM)
- ZNF185: (group enriched, 48.9 nTPM)
- ZNF396: (lineage enriched, 8.8 nTPM)
- ZNF440: (lineage enriched, 12.5 nTPM)
- ZNF467 (zinc finger protein 467): (lineage enriched, 48.9 nTPM)
- ZNF486 (zinc finger protein 486): (lineage enriched, 9.6 nTPM)
- ZNF516: (lineage enriched, 10.3 nTPM)
- ZNF521: (group enriched, 11.4 nTPM)
- ZNF552: (lineage enriched, 25.4 nTPM)
- ZNF565: (lineage enriched, 16.3 nTPM)
- ZNF597: (lineage enriched, 8.8 nTPM)
- ZNF608: (group enriched, 2.5 nTPM)
- ZNF658: (lineage enriched, 28.1 nTPM)
- ZNF66: (lineage enriched, 16.5 nTPM)
- ZNF687 (zinc finger protein 687): (group enriched, 13.5 nTPM)
- ZNF710: (group enriched, 1.9 nTPM)
- ZNF713: (lineage enriched, 2.8 nTPM)
- ZNF726: (group enriched, 7.8 nTPM)
- ZNF746 (zinc finger protein 746): (lineage enriched, 7.0 nTPM)
- ZNRF1: (group enriched, 2.4 nTPM)
- ZSCAN31: (lineage enriched, 17.6 nTPM)
- ZXDC: (group enriched, 1.7 nTPM)
- ZYX: (group enriched, 163.9 nTPM)

Gene class: Elevated expression in granulocytes (blood lineage)
